GO term: histone H3T6 kinase activity
Species: Canis lupus familiaris
Database: Gene Ontology annotations
Description: Catalysis of the reaction: histone H3-threonine (position 6) + ATP = histone H3-phosphothreonine (position 6) + ADP. This reaction is the addition of a phosphate group to the threonine residue at position 6 of histone H3.
Identifier: GO:0035403
Synonyms: histone H3-T6 kinase activity; histone kinase activity (H3-T6 specific); histone threonine kinase activity (H3-T6 specific); histone-threonine kinase activity (H3-T6 specific)
Parent terms: is a protein serine/threonine kinase activity; is a histone H3 kinase activity
Aspect: molecular function
Evidence codes: IEA electronic annotation

Genes annotated directly (1):
- PRKCB (protein kinase C beta): enables, IEA
